GO Molecular Function Annotations 2015
Organism: Homo sapiens
Source: Harmonizome

g-quadruplex rna binding: AFF2, DHX36, FXR1
  Interacting selectively and non-covalently with G-quadruplex RNA structures, in which groups of four guanines adopt a flat, cyclic hydrogen-bonding arrangement known as a guanine tetrad. (Gene Ontology, GO_0002151)
h3k27me3 modified histone binding: CHD5
  Interacting selectively and non-covalently with a histone H3 in which the lysine residue at position 27 has been modified by trimethylation. (Gene Ontology, GO_0061628)
carnitine transmembrane transporter activity: SLC22A16, SLC22A4, SLC22A5
  Enables the directed movement of carnitine across a membrane. Carnitine is a compound that participates in the transfer of acyl groups across the inner mitochondrial membrane. (Gene Ontology, GO_0015226)
d-glucose transmembrane transporter activity: SLC2A1, SLC2A2, SLC2A4
  Catalysis of the transfer of the D-enantiomer of the hexose monosaccharide glucose from one side of the membrane to the other. (Gene Ontology, GO_0055056)
neuromedin u receptor binding: NMU
  Interacting selectively and non-covalently with one or more specific sites on a neuromedin U receptor. (Gene Ontology, GO_0042922)
protein binding involved in cell-matrix adhesion: ITGA1, ITGA10, ITGA11, ITGA2, ITGB1, MADCAM1
  Any protein binding that is involved in cell-matrix adhesion. (Gene Ontology, GO_0098634)
u6atac snrna binding: SART3
  Interacting selectively and non-covalently with the U6atac small nuclear RNA (U6atac snRNA). (Gene Ontology, GO_0030624)
fructose transmembrane transporter activity: SLC2A5
  Catalysis of the transfer of fructose from one side of the membrane to the other. Fructose exists in a open chain form or as a ring compound. D-fructose is the sweetest of the sugars and is found free in a large number of fruits and honey. (Gene Ontology, GO_0005353)
myristoyltransferase activity: NMT1, NMT2
  Catalysis of the transfer of a myristoyl (CH3-[CH2]12-CO-) group to an acceptor molecule. (Gene Ontology, GO_0019107)
box c/d snorna binding: SNU13
  Interacting selectively and non-covalently with box C/D small nucleolar RNA. (Gene Ontology, GO_0034512)
l-dopa decarboxylase activator activity: PARK7
  Interacts with and increases L-dopa decarboxylase activity. (Gene Ontology, GO_0036478)
trans-hexaprenyltranstransferase activity: PDSS1, PDSS2
  Catalysis of the reaction: all-trans-hexaprenyl diphosphate + isopentenyl diphosphate = all-trans-heptaprenyl diphosphate + diphosphate. (Gene Ontology, GO_0000010)
acetylcholine receptor activator activity: CDK5
  Interacting (directly or indirectly) with acetylcholine receptors such that the proportion of receptors in the active form is increased. (Gene Ontology, GO_0030549)
fructose 1,6-bisphosphate 1-phosphatase activity: FBP1, FBP2
  Catalysis of the reaction: D-fructose 1,6-bisphosphate + H2O = D-fructose 6-phosphate + phosphate. (Gene Ontology, GO_0042132)
rna lariat debranching enzyme activity: DBR1
  Catalysis of the hydrolysis of branched RNA structures that contain vicinal 2'-5'- and 3'-5'-phosphodiester bonds at a branch point nucleotide. (Gene Ontology, GO_0008419)
glycoprotein transporter activity: ABCG1, VLDLR
  Enables the directed movement of a glycoprotein, any protein that contains covalently bound glycose (i.e. monosaccharide) residues, into, out of or within a cell, or between cells. (Gene Ontology, GO_0034437)
acid-sensing ion channel activity: ASIC1
  Catalysis of the transmembrane transfer of a sodium ion by a neuronal, voltage-insensitive channel that opens when a an extracellular proton has been bound by the channel complex. (Gene Ontology, GO_0044736)
l-methionine transmembrane transporter activity: SLC38A7
  Catalysis of the transfer of L-methionine from one side of a membrane to the other. L-methionine is 2-amino-4-(methylthio)butanoic acid. (Gene Ontology, GO_0015191)
vegf-b-activated receptor activity: FLT1
  Combining with vascular endothelial growth factor B (VEGF-B) and transmitting the signal across the plasma membrane to initiate a change in cell activity. (Gene Ontology, GO_0036327)
lactate dehydrogenase activity: LDHA, LDHAL6A, LDHAL6B, LDHB, LDHC, LDHD
  Catalysis of the reaction: lactate + NAD+ = H+ + NADH + pyruvate. (Gene Ontology, GO_0004457)
omega-amidase activity: NIT2
  Catalysis of the reaction: a monoamide of a dicarboxylic acid + H2O = a dicarboxylate + NH3. (Gene Ontology, GO_0050152)
dna nucleotidylexotransferase activity: DNTT
  Catalysis of the reaction: deoxynucleoside triphosphate + DNA(n) = diphosphate + DNA(n+1). (Gene Ontology, GO_0003912)
alpha-ketoacid dehydrogenase activity: BCKDHA, BCKDHB
  Catalysis of an oxidation-reduction (redox) reaction involving an alpha-ketoacid. (Gene Ontology, GO_0003826)
tetracycline transporter activity: SLC75A1
  Enables the directed movement of tetracycline into, out of or within a cell, or between cells. Tetracycline is a broad spectrum antibiotic that blocks binding of aminoacyl tRNA to the ribosomes of both Gram-positive and Gram-negative organisms (and those of organelles). (Gene Ontology, GO_0008493)
cgmp-dependent protein kinase activity: PRKG1, PRKG2
  Catalysis of the reaction: ATP + a protein = ADP + a phosphoprotein. This reaction requires the presence of cGMP. (Gene Ontology, GO_0004692)
protein phosphatase activator activity: B3GAT3, IGFBP3, PHACTR4, PPP1R15A, PTPA
  Increases the activity of a protein phosphatase, an enzyme which catalyzes of the removal of a phosphate group from a protein substrate molecule. (Gene Ontology, GO_0072542)
smc family protein binding: TENT4A
  Interacting selectively and non-covalently with any protein from the structural maintenance of chromosomes (SMC) family, a group of chromosomal ATPases with a role in mitotic chromosome organization. (Gene Ontology, GO_0043221)
gtp-dependent protein kinase activity: LRRK2
  Catalysis of the reaction: ATP + a protein serine/threonine = ADP + protein serine/threonine phosphate, dependent on the presence of GTP. (Gene Ontology, GO_0034211)
phosphoglycolate phosphatase activity: APTX, PGP
  Catalysis of the reaction: 2-phosphoglycolate + H(2)O = glycolate + phosphate. (Gene Ontology, GO_0008967)
mechanically-gated ion channel activity: KCNK4, PIEZO1, PIEZO2
  Catalysis of the transmembrane transfer of an ion by a channel that opens in response to a mechanical stress. (Gene Ontology, GO_0008381)
